ubiquitin-like protein ligase binding
Homo sapiens, Harmonizome dataset GO Molecular Function Annotations 2015

Link: http://amigo.geneontology.org/amigo/term/GO:0044389
Set type: molecular function

Genes (212):
ABI2, ACTG1, ACVR1B, AICDA, AKTIP, AMBRA1, ANAPC2, ARIH1, ARRB1, ARRB2, ASB4, ATP6V0C, ATXN3, ATXN3L, AURKA, AXIN1, AXIN2, BAG5, BAG6, BCL10, BCL2, BID, BLZF1, BRCA1, CACUL1,
CALR, CASC3, CASP10, CASP8, CCDC50, CCT2, CD40, CDC34, CDKN1A, CHEK2, CLU, CUL1, CUL2, CUL3, CUL4A, CUL4B, CUL5, CUL7, CUL9, CXCR4, DAXX, DDRGK1, DIO2, DLG3, DNAJA1,
DNM1L, DTX1, EGFR, EGR2, EIF4E2, ELOB, FAF1, FAF2, FANCL, FBXW7, FHIT, FOXO1, FZD4, FZD5, FZD6, FZD8, GLMN, GPR37, GRIK2, GSK3B, HDAC6, HERC2, HIF1A, HM13, HSPA5,
HSPA8, HSPA9, HSPD1, IKBKG, JKAMP, KCNH2, KDM4A, LTBR, LYN, MAGEC2, MC1R, MC4R, MDM2, MFN2, MID1, MOAP1, MUL1, MYOD1, NAE1, NEDD8, NFKBIA, NGFR, NKD2, NLK, OTUB1,
PA2G4, PACRG, PAX6, PCBP2, PER1, PER3, PIAS1, PIAS2, PIAS4, PINK1, PML, POLR2A, POU5F1, PPARGC1A, PRKACA, PRKACB, PRKAR1A, PRKAR2A, PRKAR2B, PRKN, PRR5L, RAD18, RALA, RALB, RB1,
RBX1, RELA, RFFL, RIPK1, RNF20, RNF31, RNF34, RNF40, RNF8, RPA2, SCAMP3, SCN5A, SKI, SLC67A1, SMAD2, SMAD3, SMAD5, SMAD6, SMAD7, SNCAIP, SNX9, SPART, SPOP, STING1, STUB1,
STX8, SUMO1, SUMO2, TANK, TCP1, TF, TMBIM6, TNFRSF14, TNFRSF1B, TOLLIP, TP53, TRAF1, TRAF2, TRAF3, TRAF4, TRAF5, TRAF6, TRIB1, TRIB2, TRIB3, TRIM28, TRIM37, TRIOBP, TRIP4, TSG101,
TUBA1B, TUBB, TXNIP, UBE2A, UBE2B, UBE2C, UBE2F, UBE2G1, UBE2G2, UBE2H, UBE2I, UBE2J1, UBE2J2, UBE2K, UBE2L3, UBE2M, UBE2N, UBE2NL, UBE2O, UBE2R2, UBE2S, UBE2T, UBE2U, UBE2V2, UBE2W,
UBE2Z, UBOX5, UBXN1, UBXN7, USP13, USP2, USP7, WASHC1, WFS1, XRCC5, ZNF675, ZNF746
